Transcription factor: PRRX2 (paired related homeobox 2)
Species: Homo sapiens
Database: ChEA3, GTEx co-expression library
Content: the 300 genes whose expression follows the factor's most closely across GTEx samples

Co-expressed genes (300):
ITGB5 EXT1 LOXL1 FOXL1 ITGBL1 FN1 FAM180A MFAP2 LTBP1 PLS3 RCN3 EFEMP1 FOXC2 EVA1B LOXL1-AS1 ANTXR1 GNG12 FKBP10 MYOF HAUS7 SCARF2 MSC-AS1 CHSY3 FBLN5 TWSG1
MFGE8 CDH13 TBX18 HAPLN3 LINC01265 GPX8 TPM4 AXL VASN KCTD10 SULF1 COL8A1 PXDC1 EXT2 YAP1 THBS2 TWIST1 GNB4 C12orf75 FOXC1 HRH1 CD276 CALHM5 CRIM1 FOXC2-AS1
MYO1D CAVIN3 FBLIM1 TMEM43 BGN ARSJ GAS6 POGLUT3 ATL3 LOX RAB34 FKBP7 LINC02398 AGAP2-AS1 KCNK15 NT5E CYB5R3 SLC25A34-AS1 HOXC11 MRC2 LINC01615 LMNA HTR1B ITGB1 SEC24D
INHBA MMP14 AEBP1 RAI14 ITGA11 IGFBP7 MYH9 LTBP2 CFAP97 SNX7 NOTCH2 SPRED3 FMOD COL8A2 SYDE1 FKBP9 GLT8D2 TBXA2R GPR176 CALU MEGF6 POGLUT2 IER5L LNCSRLR XG
TRIP6 PRR16 TSSC2 NTF3 CHSY1 ANXA2 LINC01449 NAV1 MTHFD1L EFEMP2 ITGA10 PTGIR EVC2 COL6A2 TNFRSF11B NOTCH3 C1QTNF2 RTL8B TEX41 UGGT2 C8orf48 PDGFC NOX4 CTHRC1 VCAN
KDELR3 MARVELD1 COL1A2 MYO1E F2R TIPE3 APCDD1L PRRX1 ATP10D ROR1 PRKD1 CASC18 AEBP2 NAV2 LINC02544 P4HA3 CD151 SH3RF3 PODNL1 OSR1 PLSCR3 KCTD9 SSR4P1 SUSD5 RNH1
MEDAG CHST14 CLMAT3 LINC00670 GLIPR1 MPG JAG1 CD109 RSU1 SNX33 MRAP2 FSTL1 LGALS1 LINC00619 ANXA5 ACVR1 DZIP1L TIMP2 FRZB TWIST2 FZD6 MXRA8 PXDN EPS8 COL14A1
PLOD2 FAP ANO1 COPZ2 PCOLCE C5orf46 SOD3 LMO7-AS1 CLIC4 COL5A2 CYTH3 TMEM237 PTGES ITGA8 PCDHGB4 TRAM2 SNX18 SNX9 ITGB3 SEC31A FAM114A1 RECQL MGP ADAM9 IKBIP
TMTC3 DKK1 PRSS23 LAMP1 KIF7 ACTN4 CCDC80 GAS6-DT PIAS3 HOTAIR STEAP1 FBN1 P3H1 OSMR CRTAP FZD2 PDGFRB PRDM6 CKAP4 CTTNBP2NL ESD NBEAL1 KIRREL1 MED27 ZNF385D
PWP1 FKBP14 ACBD3 SEPTIN10 LINC00607 ACAN METRNL VGLL4 FGF14 GDF7 RCN1 WTIP SUGCT DSEL FOXS1 SEC23A SERPINE1 PKD2 LINC02454 BCL7C VIM FAT4 CCDC102A P3H4 RAB13
SLC10A3 SPRY4-AS1 CLEC11A HOXC-AS3 CCDC3 WWP2 B3GNT9 PRKG1 LINC01611 OLFML2B IL31RA LOXL2 YIPF5 CRIP1 GPNMB YY2 ESYT2 SMAD7 IGFBPL1 EDA2R CRISPLD1 GLIS2 HCCAT5 PPIC KIAA0319L
LINC01426 ACKR4 TAGLN PHETA2 COL18A1 CD99 CPXM2 TMEM47 NAALADL2 ECM2 CCN5 IFT52 ADRA2C OR7E12P PCDHB7 GABRR1 CRLF1 ASPN RFX8 TPH1 HOXC6 CUL4B CDKN1A LINC00960 TMEM92-AS1
